regulation of skeletal muscle cell differentiation
Sus scrofa, Gene Ontology annotations

Any process that modulates the frequency, rate or extent of skeletal muscle cell differentiation.

Identifier: GO:2001014
Parent terms: is a regulation of cell differentiation
Regulates: regulates skeletal muscle cell differentiation
Child terms with annotated genes: regulation of skeletal muscle fiber differentiation (1); negative regulation of skeletal muscle cell differentiation (5); positive regulation of skeletal muscle cell differentiation (3)
Aspect: biological process
Evidence codes: IBA biological aspect of ancestor; IEA electronic annotation

Genes annotated directly (2):
- KLHL41 (kelch like family member 41): involved in, IBA
- NR1D2 (nuclear receptor subfamily 1 group D member 2): involved in, IEA

Further genes annotated to more specific terms (8):
AKIRIN1, CYP26B1, EPHB1, GPC1, MEF2C, MSTN, MYOCD, SIX4
